# rno-miR-1306-3p

Organism: Rattus norvegicus
Source: miRDB v6.0
Method: targets predicted by MirTarget, scored from 50 to 100; a score above 80 is most likely real

Predicted targets, score 90 to 100 (2):
Elfn1 Rnase4
